Primrose syndrome
Homo sapiens, GenCC gene-disease validity submissions

Identifier: MONDO:0009798

Genes (1):
- ZBTB20 (zinc finger and BTB domain containing 20): moderate (autosomal dominant, Ambry Genetics); definitive (autosomal dominant, ClinGen) PMID:25017102 PMID:29737001; strong (autosomal dominant, Genomics England PanelApp); strong (autosomal dominant, Labcorp Genetics (formerly Invitae)) PMID:25017102 PMID:27061120; 3 more
